Set: ppix
Species: Homo sapiens
Database: Harmonizome dataset GeneRIF Biological Term Annotations
Set type: biological term
Association: gene-biological term associations from literature-supported statements describing functions of genes
Measurement: association by literature curation

Genes (8):
- ABCG2 (ATP binding cassette subfamily G member 2 (JR blood group))
- CDH13 (cadherin 13)
- FECH (ferrochelatase)
- FHIT (fragile histidine triad diadenosine triphosphatase)
- H2AX (H2A.X variant histone)
- SLC15A1 (solute carrier family 15 member 1)
- TP53 (tumor protein p53)
- TP73 (tumor protein p73)
